CKAP5
Homo sapiens, miEAA, NPInter mature

microRNAs (3):
- hsa-miR-129-5p
- hsa-miR-15b-5p
- hsa-miR-186-3p
